GO term: axon guidance receptor activity
Species: Xenopus tropicalis
Database: Gene Ontology annotations
Description: Combining with an extracellular messenger and transmitting the signal from one side of the membrane to the other to results in a change in cellular activity involved in axon guidance.
Identifier: GO:0008046
Synonyms: receptor activity involved in axon guidance
Parent terms: is a transmembrane signaling receptor activity
Aspect: molecular function
Evidence codes: IBA biological aspect of ancestor; IEA electronic annotation

Genes annotated directly (1):
- robo1 (roundabout guidance receptor 1): enables, IEA

Genes annotated directly: enables, IBA (4):
- mdga1 (MAM domain containing glycosylphosphatidylinositol anchor 1)
- mdga2 (MAM domain containing glycosylphosphatidylinositol anchor 2)
- ncam1 (neural cell adhesion molecule 1)
- ncam2 (neural cell adhesion molecule 2)
